Synaptic term: structural constituent of synapse-associated extracellular matrix
Species: Homo sapiens
Database: SynGO
GO term: GO:0150043

Annotated genes (1):
- LAMB2 (laminin subunit beta 2): PMID 17189701 (intacttissue, cultneuron, em, confocal, wb, generic, knockout, antibody)
